RNA methylation (GO:0001510)
Mus musculus, miEAA, GO Annotations indirect mature

microRNAs (3):
- mmu-miR-324-3p
- mmu-miR-15a-5p
- mmu-miR-466l-3p
